guanyl nucleotide binding
Mus musculus, Gene Ontology annotations

Binding to a guanyl nucleotide, consisting of guanosine esterified with (ortho)phosphate.

Identifier: GO:0019001
Parent terms: is a purine nucleotide binding
Child terms with annotated genes: guanyl deoxyribonucleotide binding (1); guanyl ribonucleotide binding (352)
Aspect: molecular function
Further genes annotated only to more specific terms: 341
Evidence codes: IDA direct assay; IEA electronic annotation

Genes annotated directly (2):
- Rab5a (RAB5A, member RAS oncogene family): enables, IDA PMID:12446704
- Rab34 (RAB34, member RAS oncogene family): enables, IDA PMID:12446704

Genes annotated directly: enables, IEA (16):
Gnat3 Gnaz Gnai2 Gnas Gna14 Gnat1 Gnal Gnat2 Gna11 Gnai1 Gna13 Gna12 Gna15 Gnao1 Gnaq Gnai3
